Organism: Homo sapiens
Source: KEA3, PhosphoNetworks.rawKSI library
Content: substrates found on protein microarrays (PhosphoNetworks)

Substrates (47):
TSC22D4 WDR45B FOXN3 HLCS EIF4A2 CTTN PAGE4 RFC5 SOX30 MAGEA12 RSBN1 CD99L2 MBNL3 NOC2L RAG2 NEUROD1 MAPK7 NUP107 ZNF221 MATR3 MT-CO1 CHGB KHDRBS2 SOX9 CAMKK1
ZHX1 JAK2 OTUD7B CSRP3 PINX1 VAMP3 EXOSC7 AIRE NFATC4 MLX MAGEA9 PRDM1 UHMK1 ARHGAP20 GPBP1L1 RET ZDHHC11 RAD51 MTA1 PDS5A MYRF ATOH1

Kinase: NEK7 (NIMA related kinase 7)
